Gene list: GOBP_NEGATIVE_REGULATION_OF_NEURON_MIGRATION
Species: Homo sapiens
Database: MSigDB 2026.2.Hs, GO biological process
Description: negative regulation of neuron migration
Exact source: GO:2001223

Members (6):
- ADGRG1 (adhesion G protein-coupled receptor G1)
- COL3A1 (collagen type III alpha 1 chain)
- CX3CL1 (C-X3-C motif chemokine ligand 1)
- NEXMIF (neurite extension and migration factor)
- SRGAP2 (SLIT-ROBO Rho GTPase activating protein 2)
- TNN (tenascin N)
